GO term: methylammonium transmembrane transporter activity
Species: Bos taurus
Database: Gene Ontology annotations
Description: Enables directed movement of methylammonium, CH3NH2, from one side of a membrane to the other.
Identifier: GO:0015200
Parent terms: is a amine transmembrane transporter activity
Child terms with annotated genes: methylammonium channel activity (1)
Aspect: molecular function
Evidence codes: ISS sequence or structural similarity

Genes annotated directly (1):
- RHAG (Rh associated glycoprotein): enables, ISS

Further genes annotated to more specific terms (1):
AQP8
